Gene list: GOBP_NEGATIVE_REGULATION_OF_CYTOKINE_PRODUCTION_INVOLVED_IN_IMMUNE_RESPONSE
Species: Homo sapiens
Database: MSigDB 2026.2.Hs, GO biological process
Description: negative regulation of cytokine production involved in immune response
Exact source: GO:0002719

Members (26):
FOXP3, JAK3, SMAD7, BTLA, CUEDC2, MIR302A, HLA-F, XCL1, APOA2, IFNA2, BST2, LILRB4, ARG1, APOA1, TNF, LILRB1, IL10, IFNB1, SLAMF1, TGFB1, TBX21, TGFB2, TGFB3, HFE, TNFRSF14,
IRAK3
